# Deah-box rna helicases (DEAH)

Organism: Drosophila melanogaster
Source: FlyBase gene groups

Members (13):
ath, CG1582, CG3225, CG32533, CG8915, Dhx15, kz, l(2)37Cb, mle, pea, Prp16, Rhau, spn-E

Identifier: FBgg0001591
Parent terms: subgroup of Rna helicases (RNAHEL)
